Organism: Homo sapiens
Source: DisGeNET, curated associations
Class: Body Substance

Associated genes (5):
- PARP1 (poly(ADP-ribose) polymerase 1): score 0.30; CTD; 1 papers
- APOE (apolipoprotein E): score 0.30; CTD; 11 papers
- BSG (basigin (Ok blood group)): score 0.30; CTD; 1 papers
- NR1I2 (nuclear receptor subfamily 1 group I member 2): score 0.30; CTD; 1 papers
- NR1H4 (nuclear receptor subfamily 1 group H member 4): score 0.30; CTD; 1 papers

Disease: Plaque, Atherosclerotic
UMLS: C2936350
